Disease: erythropoietic protoporphyria
Species: Xenopus tropicalis
Database: Alliance of Genome Resources disease annotations
Description: An acute porphyria characterized by a deficiency in the enzyme ferrochelatase, leading to abnormally high levels of protoporphyrin in the tissue.
Identifier: DOID:13270
Synonyms: EPP; erythrohepatic protoporphyria; erythropoietic protoporphyrias; Ferrochelatase Deficiencies; Ferrochelatase Deficiency; Heme Synthetase Deficiencies
Parent terms: is a acute porphyria; is a Hepatic Porphyrias
Evidence codes: IEA electronic annotation

Associated genes (6):
- abcg2 (ATP binding cassette subfamily G member 2 (Junior blood group)): implicated via orthology, IEA based on Abcg2 (Mmu)
- alas1 (5'-aminolevulinate synthase 1): implicated via orthology, IEA based on HEM1 (Sce)
- alas2 (5'-aminolevulinate synthase 2): implicated via orthology, IEA based on ALAS2 (Hsa), HEM1 (Sce); IEA based on ALAS2 (Hsa)
- clpx (caseinolytic mitochondrial matrix peptidase chaperone subunit X): implicated via orthology, IEA based on CLPX (Hsa)
- fech (ferrochelatase): implicated via orthology, IEA based on FECH (Hsa), Fech (Mmu)
- uros (uroporphyrinogen III synthase): implicated via orthology, IEA based on HEM4 (Sce)
